pyruvate catabolic process
Gallus gallus, Gene Ontology annotations

The chemical reactions and pathways resulting in the breakdown of pyruvate, 2-oxopropanoate.

Identifier: GO:0042867
Synonyms: pyruvate breakdown; pyruvate catabolism; pyruvate degradation
Parent terms: is a pyruvate metabolic process; is a monocarboxylic acid catabolic process
Child terms with annotated genes: pyruvate fermentation (2)
Aspect: biological process
Evidence codes: IEA electronic annotation

Genes annotated directly: involved in, IEA (4):
A0A8V0ZSH6, DLAT, LDHA, SLC16A3

Further genes annotated to more specific terms (1):
- LDHB (lactate dehydrogenase B)
